Organism: Danio rerio
Source: TFLink, small- and large-scale evidence

Targets (1409):
-, aamp, abcd3a, abce1, abhd4, abl2, ablim1b, ablim2, abtb1, acbd3, acbd5a, acer3, ackr3b, acot9.1, acsl1a, actr1b, adam10a, adcy6b, add3a, adoa, adob, aff2, afmid, agfg1a, agla,
ahdc1, ak4, akap1b, akap7, akap8l, akt3a, aldh1l2, aldoaa, aldocb, ammecr1, amph, anapc10, angpt1, angptl4, ank3a, ank3b, ankrd10a, ankrd10b, ankrd12, ankrd37, ankrd54, anks3, ano9a, anp32a, ap1g1,
ap3m2, apcdd1l, api5, apln, arb2a, arfgef1, arhgap17a, arhgap21b, arhgap35a, arhgef4, arid1ab, arid4a, arih2, arl15b, arl2bp, arl4aa, arl4ca, arl8bb, armc5, armc8, arpc4, arrb1, arrdc2, arsh, arvcfa,
asap1a, ascl1a, asnsd1, asph, aspm, atad2b, atad3, atf1, atf3, atf4b, atf7b, atg4b, atl1, atp13a1, atp1a3a, atp1b2a, atp5if1b, atp6ap1lb, atp6v1b2a, atp7a, atrip, atxn1b, atxn2l, atxn7, atxn7l2a,
atxn7l2b, atxn7l3a, auts2b, avpi1, azin1b, b4gat1, bace1, bach1a, bag2, bahcc1b, basp1, batf, baz1a, baz2ba, bbox1, bbs1, bcat1, bcl11aa, bcl11ab, bcl11ba, bcl2l13, bcor, bet1l, bhlhe40, bhlhe41,
bida, bltp3a, bmal2, bmf2, bmp4, bmpr1aa, bnip3la, boc, brca2, brd2a, brd4, brix1, brox, bsg, bsnb, btbd6b, btg3, cachd1, cacnb2a, cacng2a, cacng8b, cadpsb, calr3a, camk1db, camk2g1,
cant1b, cars1, caskin2a, castor1, catip, cblb, cbx1a, cbx2, cbx5, cbx7a, ccdc106a, ccdc126, ccdc32, ccdc47, ccdc50a, ccdc57, ccdc59, ccdc85a, ccdc85al, ccdc92, ccnb1, ccng2, ccni2, ccnt2a, ccpg1,
cct5, cd2bp2, cdc34a, cdc50c, cdc5l, cdc73, cdca2, cdca7a, cdh10a, cdk13, cdk2ap2, cdk5rap3, cdk6, cdk8, cdkn1ca, cdr2b, cep126, cep44, cep55, cep63, cert1a, cfap410, cfap43, cfap70, cfl2,
cgrrf1, chaf1a, chchd5, chchd7, chico, chka, chmp1a, chmp2bb, chpfa, chrnb2, chst2a, chtf8, chtopa, ciao3, ciarta, cip2a, cipca, cited2, cited4b, ckmt1, clasp2, clasrp, clcn3, cldn12, cldnd1a,
cldng, clgn, clpxb, clstn2a, clybl, cmasa, cmpk1, cmss1, cmtr2, cmya5, cnbpb, cnot1, cnp4l, cnpy1, cnsta, cntfr, cntnap2a, cog3, col14a1b, colgalt1, copa, copb2, copz2, coq7, coro1ca,
cotl1, cox4i1l, cox6a2, cox6b1, cox6c, cox7c, cplx4c, cpm, cpox, cpt1aa, cptp, cpxm1a, cratb, crb1, crb3a, creb1a, creb3l3l, crebbpb, crema, crkl, crot, crtc1a, crx, cry-dash, cry1a,
cry1b, cry2, cry4, cryzl1, csnk1a1, csnk1e, csnk1g1, csnk2a2b, csrnp1a, csrnp2, csrp2, cstf1, cstf3, ctdsp2, ctdspl3, ctdspla, ctnnb1, ctu1, cul3b, cul4a, cxcl14, cybc1, cyc1, cyth1b, dag1,
dbf4, dbi, dbndd1, dbnlb, dbpa, dbpb, dcbld1, dcc, dctn1b, dctn4, ddhd1a, ddhd1b, ddit4, ddx17, ddx21, ddx24, ddx39aa, ddx54, dennd2db, dennd5a, dennd6b, derl1, dhrs1, dhx29, dip2ca,
dipk2aa, diras1a, dis3l2, disp2, disp3, dixdc1a, dlc, dlg1b, dlgap1a, dmtf1, dmxl2, dnajb11, dnajc1, dnajc12, dnajc19, dnajc5aa, dnajc5b, dnal1, dnal4b, dnm1a, dnttip2, dok4, dolk, dot1l, dpm2,
drap1, drc12, drd4a, drg1, dstyk, dtd1, dtnba, dtwd2, dtx4a, dusp1, dusp2, dusp28, dync1h1, dynlrb2, eaf1, eaf2, ebag9, ece2b, edem2, ednraa, eef1b2, eef1g, eef2k, efhd2, efna3b,
efr3ba, egln1a, egln2, egln3, egr2b, ehf, ehmt2, eif2a, eif2ak1, eif3eb, eif4a1b, eif4e1c, eif4ebp1, eif4ebp2, eif4ebp3, eif4ebp3l, eif4g2a, eif6, elac1, elac2, elavl3, ell, ell2, elovl6, enah,
engase, eno1a, eno1b, enox2, ep300b, epc1a, epc1b, epc2, ephb3a, erc2, ern1, ero1a, esyt2a, etaa1a, etf1b, etv5b, exosc2, ext1c, eya1, ezh1, ezh2, fam107b, fam110b, fam117ba, fam120a,
fam120c, fam13a, fam169aa, fam184ab, fam221a, farsa, fasn, fbp1a, fbxl2, fbxl3l, fbxl5, fbxo11a, fbxo22, fbxo31, fbxo34, fbxo38, fbxo8, fbxo9, fbxw11a, fez2b, fhip1aa, fhod3b, fibinb, fibpa, flcn,
flot2b, fnbp1a, fnbp1b, fndc3ba, fndc3bb, fnip2, fosaa, foxk1, foxk2b, foxp1b, foxp4, frs2b, frya, fryb, fubp1, fubp3, fzd7a, fzd7b, g0s2, g2e3, g3bp1, gabpb2a, gabra1, galnt16, galnt2,
gapdhs, gar1, gars1, gbp, gcdha, gdap1l1, gdap2, gdi2, ggcx, gigyf2, glcci1a, glg1a, gli3, glis2a, glra4a, glt1d1, glyr1, gmnn, gmppb, gnb2, golga2, golga3, golgb1, golph3, gorab,
gorasp2, gpd1l, gpia, gpm6ab, gpr108, gpr155a, gpsm1b, gramd1ba, grb10a, grb10b, grk5l, grpel1, grpel2, gse1b, gsk3ab, gsk3ba, gss, gtf2a1l, gxylt2, gyg1a, h1-0, h2az2a, h3f3a;h3f3b.1;h3-5;h3f3d, hadh, hadhaa,
hapln1b, hdlbpa, hectd3, hes1, hes4, hexim1, hey1, hfm1, hif1aa, higd1a, hipk2, hipk3b, hist1h4l, hk1, hmg20a, hmgn7, hnrnpa1a, hnrnpa1b, hnrnph3, hnrnpua, homeza, hp1bp3, hpca, hpf1, hprt1l,
hps1, hrasa, hrasb, hrob, hs6st1a, hsbp1l1, hsdl2, hspa5, hspbp1, ice1, ier5, iffo1a, iffo1b, ifrd1, ifrd2, igf1rb, igf2bp3, igsf11, igsf9bb, impdh1a, impg2b, ino80c, inpp4b, inpp5e, inpp5ka,
insig1, ints11, ints3, ip6k2a, ipmkb, iqgap3, iqsec1a, ireb2, irf2bp2a, irf2bpl, irs2b, itsn1, itsn2b, jade1, jak2a, jazf1b, kat2a, kbtbd8, kcmf1, kcna4, kcnj11l, kdelr2a, kdelr2b, kdm1a, kdm2ab,
kdm2bb, kdm3b, kdm4ab, kdm4b, kdm4c, kdm5ba, kdm5bb, kdm5c, kdm6bb, kdm7aa, kdm7ab, keap1b, kif3ca, kif5ab, klf11a, klf13, kpna2, kpna3, kras, larp1, larp1b, larp6a, ldha, ldhba, leng9,
letm1, lgals3a, lgi1a, lgr4, lgsn, lhpp, lin28b, llgl1, lmbrd2a, LOC100150619, LOC100151059, LOC100330644, LOC100331694, LOC100535931, LOC101886358, LOC147830828, LOC147845542, LOC497072, LOC557306, loxl5b, lpin1a, lpin2, lrit2, lrrc17, lrrc75bb,
lrrfip2, lsm12b, lsm14aa, lsm2, lurap1, lyrm5a, madd, maf1b, maml3, map1lc3cl, map2k6, map3k2, map3k3, map3k4, map4k5, map6a, mapk8ip2, mapkapk3, mapre3b, marchf8, mark4a, mars2, max, mbnl3, mcee,
mcl1b, mcmbp, mdm2, mdm4, me2, mecr, med16, med19a, med19b, megf8, mepceb, metap1d, metap2b, mettl23, mettl9, mfap1, mfap4.11, mfge8b, mgaa, mgat1b, mgat5, micu3a, mims1b, mindy3, mipepa,
mkks, mknk1, mknk2b, mkrn1, mllt1b, mmgt1, mnta, mob2b, mocs3, mogs, mpc1, mphosph10, mphosph8, mpi, mpnd, mrm2, mrpl11, mrpl4, mrpl58, mrps16, mrps28, msna, mt2, mta2, mterf2,
mtfr1l, mthfr, mtm1, mtmr1a, mtrex, mtrr, mtss1la, mtus1a, mtus1b, mvb12ba, mxd1, mxd4, mxi1, myh9b, myl6, mylk4b, myo6a, nadk2, nampt2, nanos1, nap1l1, napbb, natd1, nbeaa, ncoa6,
ndrg1a, ndufc2, ndufs1, necap1, nedd4a, neurod4, neurog1, nexmifa, nfatc3a, nfil3-5, nfkbiab, nhsl2, nipsnap2, nlk2, nln, nlrc11, nmd3, nme3, nmrk2, nop10, nopchap1, notch1a, nova1, noxa1, npdc1a,
npepl1, npm1a, npr2, nptnb, nr1d2a, nr1d2b, nr1d4a, nr2c2, nr2f6a, nrbp2a, nrbp2b, nrf1, nrip1b, nrp2a, nsd1a, nsmce2, nsmce4a, nt5dc1, nt5dc2, ntf3, ntn2, nucb2a, nudcd1, nudt1, nudt22,
nudt4b, nudt6, nup155, nup188, nup43, nxnl1, oat, oaz1a, oga, ogg1, onecut2, opn1sw2, ormdl1, otc, oxr1b, p3h3, p4ha1b, p4ha2, pa2g4a, pabpc1b, pabpn1, pacs2, pafah1b3, paip2b, pak1ip1,
pak6a, palm2akap2, panx2, pard6a, pard6b, parn, pbk, pbx2, pbx3b, pbx4, pcdh1b, pcgf5a, pcid2, pck2, pcmtl, pcsk7, pdcd4a, pdcd6ip, pde12, pde1cb, pde4a, pdhx, pdik1l, pdk3a, pds5a,
peds1a, per1a, per1b, per3, pfdn2, pfdn4, pfkfb3, pfkfb4a, pfkfb4b, pfklb, pfkmb, pfkpa, pfkpb, pfn2b, pgam1a, pgap4, pgm1, phactr3b, phc2a, phf20l1, phf6, phip, phlpp1, phrf1, pias1b,
pias2, picalma, pigw, pik3ip1, pik3r1, pim3, pip4k2ab, pkdccb, pkma, pknox1.2, plag1, pld2, plekhh2, plekho1b, plod1a, plp2b, pltp, pmm1, pms1, pms2, pnisr, pnp5b, polr1a, polr2l, polr2m,
pop1, pora, ppiab, ppifb, ppm1f, ppme1, ppp1cb, ppp1r10, ppp1r13l, ppp1r37, ppp1r3cb, ppp1r3da, ppp2caa, ppp2r2aa, ppp2r2bb, ppp2r2ca, ppp3ca, ppp3cb, ppp3cca, ppp6r2a, ppp6r2b, prdm1a, prdm2b, prdx2, preb,
prelid1a, prkag2a, prkcbp1l, prkcdb, prkcsh, prmt5, prom1a, prom1b, prpf8, prr12b, prrc1, psph, ptbp3, ptcd3, ptena, pth2, ptmab, ptp4a1, ptpn11b, ptprdb, ptprf, pum1, pus7, pxk, pxmp2,
pxylp1, pygmb, pym1, qars1, qpct, qpctla, qsox2, rab34b, rab39ba, rab39bb, rab4b, rab5c, rab5if, rab7b, rab8a, rabgef1, rabl3, rad23b, rad51ap1, rad51d, rapgef1b, rassf5, rbck1, rbm33b, rbm39a,
rbm4.2, rbm43, rbms1a, rce1a, rcor2, rerea, rfng, rgcc, rgl1, rgs9a, rhoab, rhobtb4, rida, rimkla, rlf, rnf111, rnf157, rnf169, rnf170, rnf19b, rnf24, rnf34b, rngtt, robo2, rorca,
rpa2, rpgra, rpl13a, rpl18, rpl23, rpl23a, rpl27, rpl3, rpl38, rps25, rps6ka3b, rps6kc1, rps9, rrp1, rrs1, rtn4rl2b, rundc1, runx1t1, rx1, s100b, sack1gb, samtor, sap130b, sat1b, scamp2,
scamp4, scap, scfd2, scg3, schip1, sde2, sec23ip, sec61a1a, sec61b, selenoi, selenon, selenot2, selenou1a, serac1, serp1, serpine2, sesn3, setd1a, sf1, sf3b3, sfswap, sgca, sgms1b, sgo2, sgpl1,
sh3tc2, shisa2a, shq1, si:ch1073-281m9.1, si:ch211-107o10.3, si:ch211-117c9.5, si:ch211-126i22.5, si:ch211-132b12.7, si:ch211-13k12.2, si:ch211-140m22.7, si:ch211-14a17.10, si:ch211-157b11.12, si:ch211-15d5.11, si:ch211-189a15.5, si:ch211-191i18.2, si:ch211-196l7.4, si:ch211-197h24.6, si:ch211-214j24.10, si:ch211-221f10.2, si:ch211-243j20.2, si:ch211-51e12.7, si:ch211-67e16.4, si:ch211-67n3.9, si:ch211-71m22.3, si:ch211-89o9.6,
si:ch73-103b9.2, si:ch73-233f7.1, si:ch73-290k24.5, si:ch73-345f18.3, si:ch73-362m14.4, si:ch73-382f3.1, si:dkey-100n23.3, si:dkey-117m1.4, si:dkey-156n14.3, si:dkey-177p2.6, si:dkey-184a18.5, si:dkey-190g11.3, si:dkey-201i6.8, si:dkey-210j14.3, si:dkey-210j14.4, si:dkey-211f22.5, si:dkey-21c1.1, si:dkey-21e13.3, si:dkey-237j10.2, si:dkey-23i12.11, si:dkey-250k15.4, si:dkey-284p5.3, si:dkey-286j15.1, si:dkey-42i9.4, si:dkey-66g10.2,
si:dkey-66i24.7, si:dkey-66i24.9, si:dkey-79d12.4, si:dkey-89b17.4, si:dkey-97l20.6, si:dkeyp-113d7.10, si:dkeyp-68b7.5, si:rp71-39b20.4, si:zfos-943e10.1, sim1b, sin3aa, sinhcaf, sinhcafl, siral1, sirt3, skib, slain2, slbp, slc10a7, slc16a13, slc16a1a, slc16a3b, slc19a2, slc25a10a, slc25a11,
slc25a25b, slc25a29, slc25a36b, slc25a38b, slc25a3b, slc25a40, slc2a1b, slc2a3a, slc30a1a, slc30a6, slc35e3, slc38a5b, slc39a7, slc39a9, slc41a2b, slc44a5b, slc66a2, slc6a8, slc9a6a, slit1a, slx4ip, smad3a, smad7, smarcd3b, smco4,
smpd2b, smpd5, sms, smurf1, snap25b, snap91b, snapin, snrka, snx27b, snx30, snx4, sod2, soul3, soul4, sox9a, sp3b, spag9b, spartb, spata7, specc1la, spock3, spra, spred1, spred3, spryd7b,
sptbn1, sptlc2b, sqor, srcin1a, srgap1a, srpk1b, srpra, srsf11, srsf3a, srsf5a, ss18, ssbp2b, sspn, ssr1, ssr2, ssuh2rs1, st6galnac, st6galnac5a, stard10, stard4, stard5, stat3, stk35l, stn1, stox2b,
strn3, stx1b, stx5a, styx, suco, sumf1, sun1b, supt20h, sv2bb, syncripl, syt14b, syt2a, sytl5, syvn1, tada3l, taf4, taf9, tagln3a, tanc2a, taok1b, taok2a, taok3b, tarbp1, tasorb, tbc1d15,
tbc1d5, tbc1d9, tbl1xr1b, tcf7l1b, tecrb, tent4a, tent4b, tent5aa, tep1, tesk1a, tet3, tex10, tex2l, tex55, tfr1b, tgfbr2l, thada, thap1, thap7, thoc5, thoc7, timm29, tiparp, tjp1a, tktb,
tlk1b, tma16, tmco4, tmed3, tmem107, tmem11, tmem120b, tmem144b, tmem179b, tmem237b, tmem265, tmem30b, tmem37, tmem39b, tmem45a, tmppe, tmsb5, tmx2b, tnfrsf19, tnfrsf1a, tnikb, tnks1bp1, tnpo2a, tnrc18, toe1,
tomm34, top1a, tor4ab, tox4b, tp53i11a, tp53i11b, tpi1a, tpi1b, tpmt.1, tpmt.2, tpt1, trim24, trim2a, trim3b, trim67, trioa, trip11, trmt1, trmt61b, trpc6a, trpm4a, trpm5, tsc22d1, tsc22d2, tspan2a,
tssc4, ttl, tuba1b, tubb2b, tubg1, tufm, txndc11, txndc5, txnipa, tyk2, ubap2a, ubap2l, ubc, ube2ka, ube2m, ube2q2, ube3d, ubtfl, ubxn7, uchl3, uck1, ufm1, ufsp2, ugcg, ugdh,
uggt1, ugp2b, ulk1b, unc50, upp1, uprt, uqcrb, uri1, usp22, usp33, usp46, usp5, vamp7, vangl2, vars1, vars2, vcam1b, vdac1, vdrb, vegfab, vhl, vps53, vsnl1b, wdfy1, wdr3,
wdr4, wdr43, wdr45b, wdr83os, wipi1, wsb1, wtap, xpo1b, xpo5, xpo7, xpot, yars1, yif1b, yipf2, yipf4, yipf5, yme1l1a, ythdf2, ywhabl, zbbx, zbtb1, zbtb16b, zbtb20, zbtb21, zbtb22b,
zbtb25, zbtb4, zbtb43, zcchc10, zdhhc17, zdhhc2, zdhhc20b, zdhhc3b, zdhhc5a, zdhhc8b, zfp36l1b, zfp91, zfpm1, zfpm2a, zfyve21, zgc:92275, zmat1, zmp:0000000729, zmym2, zmynd11, znf1035, znf1128, znf1175, znf1186, znf271,
znf292b, znf395a, znf395b, znf414, znf526, znf644a, znf654, znf76, znf827

Transcription factor: hif1ab (hypoxia inducible factor 1 subunit alpha b)
